Gene set: LC-1-sq
Species: Homo sapiens
Database: Enrichr library DepMap CRISPR GeneDependency CellLines 2023
Set type: genes whose CRISPR knockout reduces the fitness of a cancer cell line
Resource: https://depmap.org/

Genes (470):
NDUFB1, GSDMD, TMEM11, SLC4A5, GGTLC1, NKAPD1, AKAP8L, DLST, CCND3, RPP25L, ABHD17A, NDUFB11, EFNA3, CAMLG, RBM15, RRN3, RNF168, NAMPT, LLPH, AKIRIN1, ARAP1, NFU1, SH3BP5L, KIF18B, PAGR1,
RPL7L1, HSF1, SLC31A1, PARP1, RPL21, GTPBP8, UBE2S, GET1, CLCC1, UBA5, PFAS, NPM1, ZBTB12, RPL6, ADRM1, UROS, ODF1, IREB2, DLD, GET4, RPL15, UGCG, TADA2A, MTO1, UBC,
WDR36, MRPS35, CCDC17, SFTA2, FBXO41, MRPS30, RAB43, RNF181, TIPRL, RNASEK, HEXIM1, MRPL47, HLA-C, STN1, SHLD2, PDCL, ANKHD1, RANBP1, SAMD4B, ELAVL1, SLC35A2, TMEM242, GMNN, KRT8, MICOS10,
NCOA4, SURF4, TIMM8A, SMG1, SETDB1, DROSHA, RPS10, ESYT1, RAB1A, NR2C2AP, NDUFS7, ISCA1, RPL23A, ATXN10, PTP4A1, SFR1, DUXA, IRS2, C1QBP, MUC20, DEF8, VMA21, GCN1, COX6C, PDSS1,
RNF19A, MRPL54, LCE1F, NANS, MRPL50, GLMN, ERBB3, SLC38A2, CDK6, CYB5R4, APOC1, NDUFC1, NDUFS1, SLX4, EARS2, B4GALT3, RPL13A, GALK1, SANBR, PSME2, HNRNPA1, MYB, HMGCLL1, LGALS3BP, CXCL2,
PHF8, SLC7A1, MRPL12, SNRPD3, RPSA, TIMM17A, LARP1, SLC25A2, HSD17B10, MRPS2, ZNF20, APEH, UMPS, PPP2R2A, ZACN, UBE2Q1, SLC33A1, LCE2C, NACA2, PRDX2, UBA6, SEPHS2, PUM2, STAG2, ZFP28,
TBC1D10B, MRPL48, TMCO6, ZNF91, SLC29A2, ECT2L, AIFM1, CCDC74B, MED7, ATP5MC2, NASP, ZNF593, KRTAP17-1, COA6, THOC6, MRPL18, FAM91A1, DDX28, JMJD6, FAAP100, COASY, PTK2, EIF3L, COG7, NDUFS2,
UBR5, TSC22D2, PPM1D, NDUFS3, PPP6C, NDUFA6, SVBP, RNF40, ZNF714, LTF, OTOP2, NDUFA1, MAPRE1, EXT1, ADSS2, ZNF143, ABCA6, ACAD9, VPS54, NDUFA2, TACC3, SLC2A1, POLG, SUMO2, UGP2,
SACK1E, KIF14, ALG10B, FOXM1, STRIP1, TWNK, MIB1, TMEM41B, CDKN2AIP, PCDHB7, MRPS25, MRPL17, CHTF8, TEFM, NDUFA8, ARL4D, MCMBP, LARS2, MPHOSPH8, HECTD1, CNOT9, SLC39A10, UBALD2, AVPR1A, CADM4,
SLC39A9, TEN1, STARD7, DCAF6, AAAS, CHTF18, ADAM11, DICER1, ITGB7, MRPL14, TSGA10, UAP1, TPRKB, FAM219A, BRI3, MRPS6, CIT, YWHAZ, COQ2, MRGPRX1, MATR3, PSMD10, PSMG1, RBM4B, DENND4B,
FAM186B, MRPL28, IPPK, NDUFA13, TBC1D28, TEX44, PIK3CA, WDR70, GAB1, ENO1, ZNF486, TPK1, NONO, COA7, ARHGAP5, C2orf68, OARD1, CCNC, FAF2, MYBPHL, RAB24, RPL36A, COX6B1, IGF1R, PEX11B,
FLVCR1, PPCS, IBA57, TAPT1, ZRANB2, BET1, TCERG1, COX19, RPRD2, SMIM3, SLC25A38, MRPL23, HOXD13, AARS2, ARMC5, RPS2, ARID5A, MRPS17, SLC25A51, ANTKMT, DNAH10, UNC50, COX4I1, GART, MAFG,
RBM10, MRPL9, ARHGEF5, BCS1L, MTMR4, TRNAU1AP, ZC3H13, MRPL16, COA3, MRPL15, YPEL3, CNOT2, HYI, SPRR1B, MRPL51, MYBL2, OTUD6B, MRPS18B, TUFM, SMCHD1, UXS1, APRT, PRORP, TM9SF3, RHOF,
JPT1, BOLA3, KCNJ9, KIFBP, NDUFB4, MRM2, COX11, TEKT4, AKAP13, KRTAP21-1, PREP, SIGMAR1, PTTG1, RPIA, DCP2, AHCYL1, ERAL1, XXYLT1, TSPAN31, RPL35A, TOMM5, MLLT3, PTMS, POLE3, VEZF1,
AMY2A, LIMD2, FERMT2, ATP23, THAP7, SLC4A7, POFUT4, METTL17, CARM1, SMG8, NSUN4, BAZ1A, WARS2, COA5, NSMCE4A, PTCD1, NISCH, CYFIP1, PCDHGC3, STAMBP, SP1, CA5A, CHKA, FOXO3B, SMARCD1,
SACK1D, DDX1, PRDM10, MTHFD1, NFKBIE, RPUSD4, ITGA2B, UBE2T, CAD, MBTPS2, BRAT1, TSPYL5, ERI1, NDUFA9, TADA3, CTC1, BRMS1L, ATMIN, MYG1, ADH5, WDR73, UFSP2, NCOR1, HOXC9, SUZ12,
SSBP1, NFE2L2, IDH3A, PRR7, MRPL58, MRPL46, KDM8, FARS2, GLRX5, UCHL5, NDUFA10, MRPS28, GFM1, SOX2, FCGR1A, RILP, FOXL2, IMPDH2, EEF1A1, EHMT2, POLR2M, GLRX3, MRPL40, GPAT2, ZC3H3,
NDUFV1, GRAP, FPGS, MRPL11, PRPF39, MIEF1, CKS2, LCE3C, NFATC2IP, MALL, TFAP4, SNRNP48, RAB7A, ATG14, ATIC, TOMM70, CLK2, PHF12, CYC1, B3GNT5, YLPM1, B3GNT2, BTAF1, INTS15, GOT2,
HNRNPA1L2, LDLR, DAZL, PTGES3, EGFR, PIK3R4, CEPT1, KLHL27, RTN4IP1, INTS4, INTS14, ARF1, NDUFB8, MTRF1L, BIRC6, ARPC2, EXTL3, SLC25A28, FSCN2, PCDHB1
